# negative regulation of cholesterol metabolic process

Organism: Gallus gallus
Source: Gene Ontology annotations
Aspect: biological process
Evidence codes: IEA electronic annotation

Any process that decreases the rate, frequency, or extent of cholesterol metabolism, the chemical reactions and pathways involving cholesterol, cholest-5-en-3 beta-ol, the principal sterol of vertebrates and the precursor of many steroids, including bile acids and steroid hormones.

Genes annotated directly (1):
- CH25H (cholesterol 25-hydroxylase): involved in, IEA

Further genes annotated to more specific terms (4):
- INSIG1 (insulin induced gene 1)
- ERLIN2 (ER lipid raft associated 2)
- ERLIN1 (ER lipid raft associated 1)
- C7orf50 (C7orf50 homolog)

Identifier: GO:0090206
Parent terms: is a negative regulation of steroid metabolic process; is a negative regulation of small molecule metabolic process; is a regulation of cholesterol metabolic process
Regulates: negatively regulates cholesterol metabolic process
Child terms with annotated genes: negative regulation of cholesterol biosynthetic process (4)
